GO term: very-low-density lipoprotein particle binding
Species: Bos taurus
Database: Gene Ontology annotations
Description: Binding to a very-low-density lipoprotein particle, a triglyceride-rich lipoprotein particle that is typically composed of APOB100, APOE and APOCs and has a density of about 1.006 g/ml and a diameter of between 20-80 nm.
Identifier: GO:0034189
Synonyms: very-low-density lipoprotein binding; VLDL binding
Parent terms: is a protein binding; is a lipoprotein particle binding
Aspect: molecular function
Evidence codes: IEA electronic annotation

Genes annotated directly (1):
- VLDLR (very low density lipoprotein receptor): enables, IEA
